# non-syndromic X-linked intellectual disability 98

Organism: Homo sapiens
Source: Rat Genome Database disease ontology annotations
Evidence codes: IAGP association of genotype and phenotype; ISS sequence or structural similarity

A non-syndromic X-linked intellectual disability characterized by delayed psychomotor development, poor speech, behavioral abnormalities, poor overall growth, dysmorphic facial features, and often early-onset seizures, with males generally more severely affected than females that has material basis in heterozygous or hemizygous mutation in NEXMIF on chromosome Xq13.3.

Genes annotated directly (1):
- NEXMIF (neurite extension and migration factor): IAGP from ClinVar; IAGP from OMIM; IAGP from ClinVar PMID:23615299; 3 more

Identifier: DOID:0112044
Synonyms: MRX98; NEXMIF-RELATED CONDITION; XLID98; X-linked intellectual developmental disorder 98; X-LINKED INTELLECTUAL DISABILITY, CANTAGREL TYPE; X-linked mental retardation 98
Parent terms: is a non-syndromic X-linked intellectual disability; is a X-linked dominant disease
